# PMC9343810-Table 1.xls-Gene up-CD8 C6 C8

Organism: Homo sapiens
Source: Enrichr library Rummagene signatures
Set type: gene sets mined from supplementary tables of open-access papers
Resource: https://rummagene.com/

Labelled up (34):
ADAM19, AKR1A1, ALG2, CAMK2D, CCL18, CCL3, CCL3L1, CCL3L3, CD160, CRTAM, CSF1, DUSP6, EVI2A, FLT1, GNA15, HAVCR2, HEG1, IL23A, LIF, NCEH1, PLPP1, PTGS2, SATB1, SLC29A1, SLC35E4,
SLC4A7, SPRY1, STARD4, SYTL3, TGIF1, TIMP1, TRIB1, XIRP1, ZEB2

Study: PMC9343810
